GO term: establishment of protein localization to chromatin
Species: Bos taurus
Database: Gene Ontology annotations
Description: The directed movement of a protein to a part of a chromosome that is organized into chromatin.
Identifier: GO:0071169
Synonyms: establishment of protein localisation to chromatin
Parent terms: is a establishment of protein localization to chromosome
Aspect: biological process
Evidence codes: IBA biological aspect of ancestor; IEA electronic annotation; ISS sequence or structural similarity

Genes annotated directly (3):
- LRWD1 (leucine rich repeats and WD repeat domain containing 1): involved in, IBA; IEA
- NIPBL (NIPBL cohesin loading factor): involved in, IBA
- PARP1 (poly(ADP-ribose) polymerase 1): involved in, ISS

Genes annotated directly: involved in, IEA (4):
CTCFL MACROH2A1 RUVBL2 WBP2
